Organism: Homo sapiens
Source: miEAA, miRWalk GO mature

microRNAs (5):
hsa-miR-148b-3p hsa-miR-26b-5p hsa-mir-31 hsa-miR-31-5p hsa-miR-335-5p

microRNA set: GO0050710 negative regulation of cytokine secretion
